# PMC3806867-pone.0077232.s004.xlsx-VENNTURE Gene List DOWN-31

Organism: Homo sapiens
Source: Enrichr library Rummagene signatures
Set type: gene sets mined from supplementary tables of open-access papers
Resource: https://rummagene.com/

Labelled down (55):
ADAM19, ADORA1, ADORA2B, ADRB2, ADSL, CALB2, CARD10, CCDC86, CDC20, CDCA8, CENPV, CHCHD10, COL13A1, COTL1, CYP26B1, DLGAP4, DMKN, DUSP14, DUSP5, DYSF, EPHA2, ETV5, FBL, FLNC, FOSL1,
FOXQ1, HBEGF, HMGA1, IER3, IL13RA2, KIFC1, LAT2, LDLRAD3, LOXL1, MAD2L2, MCM5, MSRA, MT1X, MT2A, NDUFAF2, NPRL3, PODXL, POLD2, PRMT5, RPLP0, RPLP0P6, SEC14L1, SPC24, SRPX2, TEAD4,
TOX2, TRAP1, UCK2, VARS2, WNK4

Study: PMC3806867
